# Human papillomavirus type 12 early protein (gene: E1)

Organism: Homo sapiens
Source: Enrichr library Virus-Host PPI P-HIPSTer 2020
Set type: human proteins that interact, or are predicted to interact, with a virus or viral protein
Resource: http://phipster.org/

Genes (28):
- ATM (ATM serine/threonine kinase)
- BRCA1 (BRCA1 DNA repair associated)
- ELAVL1 (ELAV like RNA binding protein 1)
- FN1 (fibronectin 1)
- GRB2 (growth factor receptor bound protein 2)
- MDM2 (MDM2 proto-oncogene)
- NPM1 (nucleophosmin 1)
- SFN (stratifin)
- SIRT1 (sirtuin 1)
- SQSTM1 (sequestosome 1)
- SRC (SRC proto-oncogene, non-receptor tyrosine kinase)
- STAT1 (signal transducer and activator of transcription 1)
- STAT3 (signal transducer and activator of transcription 3)
- TAP2 (transporter 2, ATP binding cassette subfamily B member)
- TARS1 (threonyl-tRNA synthetase 1)
- TERF1 (telomeric repeat binding factor 1)
- TERF2 (telomeric repeat binding factor 2)
- TK1 (thymidine kinase 1)
- TP53 (tumor protein p53)
- TRIM28 (tripartite motif containing 28)
- VCAM1 (vascular cell adhesion molecule 1)
- VCP (valosin containing protein)
- YWHAB (tyrosine 3-monooxygenase/tryptophan 5-monooxygenase activation protein beta)
- YWHAE (tyrosine 3-monooxygenase/tryptophan 5-monooxygenase activation protein epsilon)
- YWHAG (tyrosine 3-monooxygenase/tryptophan 5-monooxygenase activation protein gamma)
- YWHAH (tyrosine 3-monooxygenase/tryptophan 5-monooxygenase activation protein eta)
- YWHAQ (tyrosine 3-monooxygenase/tryptophan 5-monooxygenase activation protein theta)
- YWHAZ (tyrosine 3-monooxygenase/tryptophan 5-monooxygenase activation protein zeta)
